Organism: Danio rerio
Source: FishEnrichr library Phenotype GeneRIF Predicted zscore
Set type: genes predicted for the term from their co-expression with genes already linked to it

Genes (80):
- adgra2 (adhesion G protein-coupled receptor A2)
- ahr2 (aryl hydrocarbon receptor 2)
- akt2 (AKT serine/threonine kinase 2)
- angptl2b (angiopoietin like 2b)
- cav1 (caveolin 1)
- cavin1b (caveolae associated protein 1b)
- cd2ap (CD2 associated protein)
- cdh2 (cadherin 2, type 1, N-cadherin (neuronal))
- cdon (cell adhesion associated, oncogene regulated)
- col12a1b (collagen, type XII, alpha 1b)
- col18a1a (collagen type XVIII alpha 1 chain a)
- col1a1a (collagen, type I, alpha 1a)
- col1a1b (collagen, type I, alpha 1b)
- col4a5 (collagen type IV alpha 5 chain)
- col4a6 (collagen, type IV, alpha 6)
- creb3l2 (cAMP responsive element binding protein 3 like 2)
- cyp3a65 (cytochrome P450, family 3, subfamily A, polypeptide 65)
- dmd (dystrophin)
- dtnba (dystrobrevin, beta a)
- dusp6 (dual specificity phosphatase 6)
- enc3 (ectodermal-neural cortex 3)
- erbb2 (erb-b2 receptor tyrosine kinase 2)
- erbb3a (erb-b2 receptor tyrosine kinase 3a)
- erbb3b (erb-b2 receptor tyrosine kinase 3b)
- fbn3 (fibrillin 3)
- fgfr2 (fibroblast growth factor receptor 2)
- flncb (filamin C, gamma b (actin binding protein 280))
- foxo4 (forkhead box O4)
- gamt (guanidinoacetate N-methyltransferase)
- gpib (glucose-6-phosphate isomerase b)
- igf2b (insulin like growth factor 2b)
- il6st (interleukin 6 cytokine family signal transduce)
- itgav (integrin subunit alpha V)
- itgb1a (integrin subunit beta 1a)
- jam3b (junctional adhesion molecule 3b)
- jupa (junction plakoglobin a)
- kank2 (KN motif and ankyrin repeat domains 2)
- kdr (kinase insert domain receptor (a type III receptor tyrosine kinase))
- kitlga (kit ligand a)
- lama5 (laminin subunit alpha 5)
- lrp5 (low density lipoprotein receptor-related protein 5)
- ltbp3 (latent transforming growth factor beta binding protein 3)
- lum (lumican)
- macf1a (microtubule actin crosslinking factor 1a)
- mef2ca (myocyte enhancer factor 2ca)
- meis1b (Meis homeobox 1 b)
- mmp14a (matrix metallopeptidase 14a (membrane-inserted))
- mmp14b (matrix metallopeptidase 14b (membrane-inserted))
- mmp15b (matrix metallopeptidase 15b)
- mmp2 (matrix metallopeptidase 2)
- msrb3 (methionine sulfoxide reductase B3)
- mvp (major vault protein)
- myh10 (myosin, heavy chain 10, non-muscle)
- myhz2 (myosin, heavy polypeptide 2, fast muscle specific)
- myo18aa (myosin XVIIIAa)
- myo18ab (myosin XVIIIA b)
- myo1cb (myosin Ic, paralog b)
- myo5b (myosin VB)
- net1 (neuroepithelial cell transforming 1)
- notch1b (notch receptor 1b)
- notch2 (notch receptor 2)
- ntn2 (netrin 2)
- pdgfra (platelet-derived growth factor receptor, alpha polypeptide)
- pgk1 (phosphoglycerate kinase 1)
- piezo1 (piezo type mechanosensitive ion channel component 1 (Er blood group))
- plxnb2a.1 (plexin b2a, tandem duplicate 1)
- ppp2r3a (protein phosphatase 2, regulatory subunit B'', alpha)
- rab11a (RAB11a, member RAS oncogene family)
- rock2a (rho-associated, coiled-coil containing protein kinase 2a)
- rpl5a (ribosomal protein L5a)
- sdc2 (syndecan 2)
- smyhc1 (slow myosin heavy chain 1)
- sox9a (SRY-box transcription factor 9a)
- sptan1 (spectrin alpha, non-erythrocytic 1)
- svep1 (sushi, von Willebrand factor type A, EGF and pentraxin domain containing 1)
- tgfb3 (transforming growth factor, beta 3)
- vclb (vinculin b)
- vdac2 (voltage-dependent anion channel 2)
- vgll4b (vestigial-like family member 4b)
- zeb1b (zinc finger E-box binding homeobox 1b)

Gene list: actin cytoskeleton organization
